# positive regulation of ubiquitin-protein transferase activity

Organism: Homo sapiens
Source: Gene Ontology annotations
Aspect: biological process
Evidence codes: IDA direct assay; IMP mutant phenotype; IPI physical interaction

Any process that activates, maintains or increases the rate of ubiquitin transferase activity.

Genes annotated directly (6):
- RPS2 (ribosomal protein S2): involved in, IDA (has input PRMT3) PMID:18573314
- BMI1 (BMI1 proto-oncogene, polycomb ring finger): involved in, IDA PMID:16714294
- MAGEA2 (MAGE family member A2): involved in, IMP PMID:20864041
- ARRDC4 (arrestin domain containing 4): acts upstream of or within, IPI with NEDD4L PMID:23236378
- MAGEC2 (MAGE family member C2): involved in, IMP PMID:20864041
- ARRDC3 (arrestin domain containing 3): acts upstream of or within, IPI with NEDD4L PMID:23236378

Further genes annotated to more specific terms (5):
- UBE2S (ubiquitin conjugating enzyme E2 S)
- UBE2C (ubiquitin conjugating enzyme E2 C)
- CDC14B (cell division cycle 14B)
- CDC20 (cell division cycle 20)
- FZR1 (fizzy and cell division cycle 20 related 1)

Identifier: GO:0051443
Synonyms: positive regulation of ubiquitin transferase activity; up-regulation of ubiquitin transferase activity; upregulation of ubiquitin transferase activity
Parent terms: is a positive regulation of protein ubiquitination; is a positive regulation of catalytic activity; is a regulation of ubiquitin-protein transferase activity
Child terms with annotated genes: positive regulation of ubiquitin protein ligase activity (5)
